# respiratory smooth muscle

Organism: Homo sapiens
Source: Harmonizome dataset TISSUES Text-mining Tissue Protein Expression Evidence Scores
Set type: tissue
Association: protein-tissue associations from automated text-mining of biomedical literature
Measurement: association by text-mining

Genes (464):
MYLK, TAC1, KNG1, EDN1, MME, ADRB2, VIP, PSMC6, ADAM33, TACR2, PDE4A, ADCY2, IL1B, IL13, CCL11, EDNRA, NPS, KCNMA1, PTGDS, CHRM2, MYH11, CSN3, CHRM3, PPP1R14A, HRH1,
STAT6, TACR1, PDE4D, CALM3, CALM2, CALM1, F2RL1, TBXA2R, TNF, STIM1, CD38, CCND1, RYR1, GLRA4, ORAI1, TRPC7, CYSLTR1, JUN, NPR1, DNAH8, CAV1, TGFB1, GGTLC2, GUCY2C, FN1,
PTGS2, PCLAF, NIBAN1, TSLP, EDN3, TAGLN, CYSLTR2, ACHE, MBTPS1, CALCA, UTS2, CSF2, CCDC69, PXN, ITCH, GPR68, SRC, CXCL8, CXCL10, NPPA, CMA1, CALD1, AKT1, HRH2, MYLK3,
VCL, TRPC1, IL5, INTS12, PTGER4, CCN2, BCHE, PLA2G4A, PCNA, KCNN4, NR3C1, EDNRB, TSC2, MAPK14, IL4, PPP1R12A, MAPK9, KAT5, GSTCD, PMPCA, CADM1, MAPK3, RGS5, IKBKB, RPS6KB1,
FCER2, TRPC3, NFKBIA, CCR3, ICAM1, RPS6KA5, BGN, DCN, PLA2G1B, NR1I2, SLC25A16, VCAN, RAPGEF3, CRLF2, GNAQ, DECR1, FGF2, NEUROD1, HYKK, TRPV1, MAPK8, CFTR, TNFSF4, GNA15, IL17RC,
GNA11, GRP, MAP2K1, TLR7, RAPGEF4, ZHX2, ALB, HBEGF, IL22RA1, AGFG1, CASP8, PPP1R14C, SRF, VCAM1, MMP1, BDNF, ADAMTS19, ARPC5L, AASDHPPT, STAT3, PGF, TLR3, TNFRSF1A, SARS1, CALR,
LSM1, DRAM1, FBXO17, SMAD2, PDE5A, HTR3A, TBXAS1, RTKN, LINS1, MYL6, PDGFB, MMP2, MAPK1, KPNA4, RYR2, S1PR2, CRISPLD2, IL6, CCL2, NPY, FRK, UTS2R, TLR4, FGF10, RAC3,
NOS1, RAC1, GLRB, ADCY6, PPARG, TRPC6, CCL13, SRL, CXCR1, CTF1, ITPR1, BDKRB2, TNFRSF1B, CYP2J2, SP8, EGFR, PLPP3, RAC2, EPX, P3H2, STAT1, CXCR2, TSPO, FGGY, ARHGEF12,
SCN9A, CAT, PTPRN2, TNC, SOD2, KLF15, MMP9, C5AR1, TPM1, C3AR1, NGF, CXCL5, ADORA2B, TLR2, ILK, NTS, ALOX5, KCNA5, CLCN4, ROCK2, ADGRL4, PI3, PTGS1, LAMB2, ITPR3,
IL4R, NOSIP, RPIA, HTR4, AREG, ABCE1, ITPKC, MYL12A, ARHGDIB, MED14, CAVIN1, CXCR3, PDE7A, CCL5, TRPV4, VEGFA, ARPC5, PAK1, NKRF, SMAD7, CD4, ACE, PLPP1, ANXA5, NPTXR,
KPNB1, CREB1, IRF1, ADAM8, ACTG1, HYAL1, INPP1, ROCK1P1, FGF1, PRKCA, CCL26, ANO1, MTOR, ARRB2, SLC8A1, PTEN, CXCL1, CX3CL1, LTC4S, IGFBP2, KPNA3, HBE1, FOS, LTB4R, TAX1BP1,
RPS15A, KIR2DL4, PLCB1, SYK, SYNPO2, CLCA1, NOS2, ITPKA, TLR1, UTS2B, MYD88, STX8, KCNMB1, TIMP2, ARPC2, ACTB, RYR3, ELANE, WAS, VASP, TACR3, IRAG1, MTO1, CCL15, JAK2,
AKAP1, PAF1, FBLN1, ROCK1, CDY2A, PTGER1, LAP3, ADRB1, DNM2, PTAFR, MMP12, RGS12, ADO, RNF11, EGR1, PIP5K1C, INS, NOX4, CD44, PKN1, RHOA, CCL24, MRTFB, CCL17, NFAT5,
GNAI3, ZNHIT2, HRAS, TYK2, MMP14, RGS14, MRC1, IL17A, ACTR3, NPPC, NFE2L2, MGAT4C, ORMDL3, PTGIR, BRD3, RNASE3, IL9, HEXA, MGAM, BBC3, USH1G, SMAD3, ELAVL1, FCER1A, STIM2,
RLN1, ITPKB, IGF1, ADA, KPNA1, PDGFRA, ATP2A2, COL8A1, KAT8, GLYAT, PKIA, SIGLEC8, HMOX1, HTR1A, MYL9, CKLF, HDAC4, CLCN1, CLCN2, CLCN6, EIF4E, EIF2B5, GNPDA1, RND3, PAK4,
EHF, ELF5, JAK1, NPSR1, GPR135, CLCN5, CEBPE, KCNJ4, ADGRE5, TRAF6, ADCY3, SLC22A3, TP63, CCL7, PDIA3, SNRNP70, CASQ1, CASQ2, CLCN3, RFC2, KLF5, PDGFC, HSPG2, DMBX1, GRIK4,
LOXL1, PYGB, PYGL, GLRA2, PYGM, PDE1C, CLNK, PSMA2, GLRA1, SUMF2, IL16, ATP2B4, CYP24A1, NKX2-1, EDN2, ITK, LHX3, RGS4, GJA4, PIR, CRK, HES1, GAPDH, FOXF1, CSNK2A1,
PLD2, ELOVL6, BDKRB1, PDGFA, RACK1, PARVA, ALDOC, ALDOB, JAK3, SYNM, HMGCR, NTF3, KCNJ2, FKBP1A, PIK3CD, GML, MANF, CCL8, ADCYAP1, SCN3A, ECE1, ALDOA, RETNLB, ROS1, TPI1,
TRAF2, LYZ, RTN4, FCER1G, NFIB, ACOT7, FBL, NRF1, CEBPD, NFIA, DNASE1, RIGI, S1PR3, HDAC9
